# inverted papilloma

Organism: Homo sapiens
Source: Alliance of Genome Resources disease annotations
Evidence codes: IEP expression pattern

A mucosal tumor of the urinary bladder or nasal cavity in which proliferating epithelium is invaginated beneath the surface and is more smoothly rounded than in other papillomas. (Stedman, 25th ed)

Associated genes (4):
- CDKN1A (cyclin dependent kinase inhibitor 1A): marker, IEP PMID:21608063; IEP PMID:19863319
- HGF (hepatocyte growth factor): marker, IEP PMID:22730814
- KDR (kinase insert domain receptor): marker, IEP PMID:12541477
- VEGFA (vascular endothelial growth factor A): marker, IEP PMID:12541477

Identifier: DOID:3179
Synonyms: Inverted Papillomas; squamous cell inverted papilloma
Parent terms: is a papilloma
